Organism: Mus musculus
Source: miEAA, GO Annotations indirect mature

microRNAs (49):
- mmu-miR-105
- mmu-miR-1258-5p
- mmu-miR-125a-3p
- mmu-miR-133a-3p
- mmu-miR-185-5p
- mmu-miR-1955-3p
- mmu-miR-23a-3p
- mmu-miR-24-3p
- mmu-miR-27a-3p
- mmu-miR-291a-3p
- mmu-miR-294-3p
- mmu-miR-295-3p
- mmu-miR-301b-3p
- mmu-miR-302a-3p
- mmu-miR-302b-3p
- mmu-miR-302d-3p
- mmu-miR-3069-3p
- mmu-miR-3093-3p
- mmu-miR-3095-3p
- mmu-miR-30a-5p
- mmu-miR-30b-5p
- mmu-miR-30c-5p
- mmu-miR-30d-5p
- mmu-miR-30e-5p
- mmu-miR-320-3p
- mmu-miR-329-3p
- mmu-miR-340-5p
- mmu-miR-342-3p
- mmu-miR-3473a
- mmu-miR-362-3p
- mmu-miR-363-5p
- mmu-miR-377-3p
- mmu-miR-384-5p
- mmu-miR-425-5p
- mmu-miR-466f-3p
- mmu-miR-466q
- mmu-miR-467a-5p
- mmu-miR-467f
- mmu-miR-541-5p
- mmu-miR-5626-3p
- mmu-miR-669c-3p
- mmu-miR-672-3p
- mmu-miR-686
- mmu-miR-6998-3p
- mmu-miR-7018-5p
- mmu-miR-7025-5p
- mmu-miR-7220-5p
- mmu-miR-741-3p
- mmu-miR-882

microRNA set: cellular respiration (GO:0045333)
